sterol metabolic process (GO:0016125)
Saccharomyces cerevisiae, YeastEnrichr library GO Biological Process 2018

Set type: genes annotated to a Gene Ontology biological process

Genes (29):
ERG3, SAY1, VPS4, ERG25, MVD1, ERG11, ARE1, ERG1, OSH6, ATF2, OSH7, ERG5, YEH2, HMG2, NSG1, TGL1, GRE2, PDR16, ERG12, PDR17, ERG24, ARE2, ATG26, YEH1, ARV1,
ERG4, HMG1, CYB5, NSG2
